Organism: Homo sapiens
Source: DisGeNET, all sources
Class: Disease or Syndrome

Score below 0.1, mostly text-mined (31):
GJA5, HTR4, RYR2, SLN, CACNB2, GJA1, KCNK3, AGT, CACNA1C, CD34, CCN2, NOS3, NPPA, PDGFRB, PLN, PPP1R3A, REN, SCN5A, SLC8A1, TNF, HSP90B1, UCP1, MANF, HCN4, FSD1,
FSD1L, NLRP3, MALAT1, MIR208A, MIR21, MIR208B

Disease: Chronic atrial fibrillation
UMLS: C0694539
